# UTRN

Organism: Homo sapiens
Source: miEAA, miRTarBase mature

microRNAs (20):
- hsa-let-7b-5p
- hsa-miR-1-3p
- hsa-miR-1915-5p
- hsa-miR-203b-5p
- hsa-miR-206
- hsa-miR-21-5p
- hsa-miR-26a-1-3p
- hsa-miR-26a-2-3p
- hsa-miR-3136-3p
- hsa-miR-331-3p
- hsa-miR-3691-3p
- hsa-miR-4313
- hsa-miR-455-3p
- hsa-miR-4714-3p
- hsa-miR-484
- hsa-miR-505-3p
- hsa-miR-556-3p
- hsa-miR-6718-5p
- hsa-miR-6793-3p
- hsa-miR-6801-5p
